Organism: Drosophila melanogaster
Source: Alliance of Genome Resources disease annotations
Evidence codes: IEA electronic annotation

Associated genes (1):
- wfs1 (wolfram syndrome 1): implicated via orthology, IEA based on WFS1 (Hsa)

Disease: autosomal dominant nonsyndromic deafness 6
An autosomal dominant nonsyndromic deafness that is characterized by prelingual onset and low frequency progressive hearing loss and has material basis in mutation in the WFS1 gene on chromosome 4p16.
Identifier: DOID:0110584
Synonyms: autosomal dominant deafness 6; AUTOSOMAL DOMINANT NONSYNDROMIC HEARING LOSS 6; Deafness, Autosomal Dominant 14; Deafness, Autosomal Dominant 38; DFNA14; DFNA38
Parent terms: is a autosomal dominant nonsyndromic deafness
